# PEO4

Organism: Homo sapiens
Source: Enrichr library DepMap WG CRISPR Screens Sanger CellLines 2019
Set type: genes whose CRISPR knockout reduces the fitness of a cancer cell line
Resource: https://depmap.org/

Genes (283):
PAF1, KLF5, NUP58, H2AZ1, DTWD1, LCE5A, RANBP9, BDP1, SRP72, PFN1, RASA4B, SOD2, GPX4, HSP90B1, CDK12, PSMG1, FAM91A1, RWDD4, YWHAZ, EDC4, CNOT9, CTAG1B, TRIM49, EAPP, ACTR1A,
SCARF1, KANSL1, FAR2, MRGBP, SOS1, HBS1L, SKA3, IDI1, NXF1, HIGD1A, BMPR1A, ZNF212, WNT6, DHX35, GMNN, WDR46, PARP6, COG3, PNMA6A, RAB1B, RFPL4A, BRPF1, EIF4G2, FBXL6, MRPS28,
HIKESHI, RPL26L1, SLC25A5, TMEM50B, ARPC3, PRKRA, SART1, HNRNPA1, UBC, CSH2, DND1, VDAC2, KRTAP5-3, RSPH10B, RAP1B, CCAR1, YAP1, KRT8, GSK3B, NOTCH2NLA, FAM156A, CENPT, NOP9, RBM34, CDCA5,
LAMTOR2, DNAJB11, AMY1B, NACA, KRTAP10-4, H2BC17, PPIL1, CAB39, SSX5, INTS12, EIF4G1, HUS1, WAC, ARID2, RBM48, FFAR4, SEC16A, TRIM48, GPATCH1, FTSJ3, BRMS1, HEXIM1, PDAP1, STIL, EIF4B,
MIA2, CENATAC, CFLAR, NDOR1, LARP1B, TAX1BP3, LGI1, LENG8, POTEG, PPP1R15B, SFSWAP, PAXBP1, GOT2, NSMCE4A, SNIP1, KPNA4, DCTN4, MKLN1, ARHGAP29, MAGED4, UBE2S, ITGAV, TACC3, C5orf15, TCERG1,
COX7C, NSMCE2, UQCR10, EPM2AIP1, RNF4, CNOT1, ZMAT2, GZF1, RALBP1, KRTAP12-4, FUBP1, GYPE, OGDH, NFE2L3, AVPR1A, ANLN, FAM149B1, BAZ1B, AMY2A, WDR83, MBD3L3, RAD9A, BUD13, USP17L10, EFR3A,
PSMC5, FAM133B, ZMAT5, JMJD6, TIPARP, PRP4K, NSRP1, NUMA1, PRRC2A, TRAIP, NSMCE3, CD52, VPS4B, BIRC2, ATAD2, ZNF705D, CD300C, ADAM21, YY1, STXBP3, FAM86C1P, ADAR, EIF3H, SNAPIN, TRA2B,
HMCN1, PPIE, EEF2KMT, NDUFS5, CCDC12, RANBP2, MRPL41, ISY1-RAB43, LUC7L2, INO80B, PSMD8, SLF2, H3-3B, STX5, DDX3X, TAS2R10, MRPS5, ZNF320, DRD5, NIPBL, SNAP23, CCDC174, PPP1CA, NDE1, KRTAP5-8,
PLG, DDX42, SPRR2G, SASS6, IPO7, OLA1, CLEC18C, KDM5B, NDUFB10, TM2D2, ZC3H18, SVBP, MSTO1, ESR1, RFC1, MTERF3, CWC25, BRD2, RPAIN, WBP1, UBE2N, PDCD5, WFDC2, GLE1, EIF1AY,
ARPC2, DPF2, COX19, RNF19A, KRTAP4-7, MIS18BP1, RRAGA, FMC1-LUC7L2, BTF3, POLR3D, PRDX2, NFYA, E4F1, ACO1, SKP2, TBCC, SYT15, CCNB1, USP1, BORA, ADAMTS3, NXT1, DDX51, IFT81, RGPD2,
LCE2B, KIF20A, MRGPRX3, COXFA4, EPCAM, ANKRD36, SRSF6, FAM25A, LMNB1, VCL, ATP5MF, DCP2, FAM168A, SLC4A7, SMG7, SUGT1, ATP5PO, DEFB4A, ORC3, CD3D, INTS10, CWF19L2, TRIM61, TRIM64B, ANXA8L1,
ZC3H13, DNAJC9, DNAJB6, ETFRF1, NSMCE1, LIN54, HNRNPA3, PELO
